Gene set: DHX35
Species: Homo sapiens
Database: Enrichr library BioPlex 2017
Set type: proteins that physically interact with the named protein or belong to its complex
Resource: http://bioplex.hms.harvard.edu/

Genes (17):
- CDC16 (cell division cycle 16)
- EAPP (E2F associated phosphoprotein)
- KIAA1143 (KIAA1143)
- NEUROG3 (neurogenin 3)
- NKAPD1 (NKAP domain containing 1)
- PLRG1 (pleiotropic regulator 1)
- PRPF19 (pre-mRNA processing factor 19)
- SNRPE (small nuclear ribonucleoprotein polypeptide E)
- SNRPF (small nuclear ribonucleoprotein polypeptide F)
- SNRPG (small nuclear ribonucleoprotein polypeptide G)
- SNRPN (small nuclear ribonucleoprotein polypeptide N)
- SYF2 (SYF2 pre-mRNA splicing factor)
- TSSC4 (tumor suppressing subtransferable candidate 4)
- USB1 (U6 snRNA biogenesis phosphodiesterase 1)
- WDR83 (WD repeat domain 83)
- YJU2 (YJU2 splicing factor homolog)
- ZC3H18 (zinc finger CCCH-type containing 18)
